Organism: Homo sapiens
Source: miEAA, GO Annotations indirect mature (part 1 of 2)

microRNAs (2491):
hsa-miR-192-5p, hsa-miR-210-5p, hsa-miR-3681-5p, hsa-miR-7110-3p, hsa-miR-6879-3p, hsa-miR-183-5p, hsa-miR-6813-5p, hsa-miR-4758-3p, hsa-miR-3157-3p, hsa-miR-454-3p, hsa-miR-4475, hsa-miR-320b, hsa-miR-4773, hsa-miR-4659b-5p, hsa-miR-874-5p, hsa-miR-4789-5p, hsa-miR-6828-3p, hsa-miR-297, hsa-miR-4291, hsa-miR-6874-5p, hsa-miR-5591-3p, hsa-miR-6754-5p, hsa-miR-1245a, hsa-miR-3670, hsa-miR-149-3p,
hsa-miR-4519, hsa-miR-142-5p, hsa-miR-6784-5p, hsa-miR-2355-5p, hsa-miR-214-3p, hsa-miR-135b-3p, hsa-miR-4769-5p, hsa-miR-181d-3p, hsa-miR-204-3p, hsa-miR-648, hsa-miR-5694, hsa-miR-519d-3p, hsa-miR-4782-3p, hsa-miR-4683, hsa-miR-4662a-3p, hsa-miR-2116-3p, hsa-miR-7852-3p, hsa-miR-5010-3p, hsa-miR-6757-5p, hsa-miR-1304-3p, hsa-miR-4282, hsa-miR-548j-5p, hsa-miR-6803-3p, hsa-miR-6819-5p, hsa-miR-3192-5p,
hsa-miR-4795-5p, hsa-miR-4756-5p, hsa-miR-939-5p, hsa-miR-4262, hsa-miR-4772-3p, hsa-miR-6823-3p, hsa-miR-4318, hsa-miR-938, hsa-miR-4538, hsa-miR-4255, hsa-miR-1237-3p, hsa-miR-6870-5p, hsa-miR-374b-5p, hsa-miR-3941, hsa-miR-4743-5p, hsa-miR-4999-5p, hsa-miR-3919, hsa-miR-5196-3p, hsa-miR-4671-5p, hsa-miR-4642, hsa-miR-519d-5p, hsa-miR-6805-3p, hsa-miR-296-5p, hsa-miR-4688, hsa-miR-598-5p,
hsa-miR-569, hsa-miR-34a-5p, hsa-miR-383-5p, hsa-miR-411-3p, hsa-miR-3652, hsa-miR-3614-3p, hsa-miR-4315, hsa-miR-5587-5p, hsa-miR-6511a-5p, hsa-miR-520g-5p, hsa-miR-640, hsa-miR-454-5p, hsa-miR-4689, hsa-miR-4800-5p, hsa-miR-5683, hsa-miR-195-3p, hsa-miR-335-3p, hsa-miR-1295b-3p, hsa-miR-5585-3p, hsa-miR-6838-3p, hsa-miR-548o-5p, hsa-miR-3613-3p, hsa-miR-150-3p, hsa-miR-1236-5p, hsa-miR-548aj-5p,
hsa-miR-1324, hsa-miR-4703-3p, hsa-miR-4738-3p, hsa-miR-517-5p, hsa-miR-4708-5p, hsa-miR-4659a-5p, hsa-miR-514a-3p, hsa-miR-4742-5p, hsa-miR-4471, hsa-miR-378c, hsa-miR-548u, hsa-miR-28-3p, hsa-miR-1910-3p, hsa-miR-130a-3p, hsa-miR-5191, hsa-miR-190a-5p, hsa-miR-615-3p, hsa-miR-4731-3p, hsa-miR-1271-3p, hsa-miR-548x-5p, hsa-miR-19b-2-5p, hsa-miR-4450, hsa-miR-6864-5p, hsa-miR-513a-3p, hsa-miR-4768-3p,
hsa-miR-515-3p, hsa-miR-4651, hsa-miR-630, hsa-miR-625-5p, hsa-miR-4646-5p, hsa-miR-4310, hsa-miR-30a-5p, hsa-miR-6088, hsa-miR-372-3p, hsa-miR-623, hsa-miR-4659a-3p, hsa-miR-3714, hsa-miR-6722-3p, hsa-miR-4711-5p, hsa-miR-891b, hsa-miR-1976, hsa-miR-548s, hsa-miR-7161-3p, hsa-miR-8068, hsa-miR-6888-3p, hsa-miR-578, hsa-miR-6847-3p, hsa-miR-651-5p, hsa-miR-3164, hsa-miR-6880-3p,
hsa-miR-4455, hsa-miR-3116, hsa-miR-490-5p, hsa-miR-4294, hsa-miR-4782-5p, hsa-miR-6887-3p, hsa-miR-6869-5p, hsa-miR-1470, hsa-miR-507, hsa-miR-34b-5p, hsa-miR-5009-3p, hsa-miR-6836-3p, hsa-miR-151a-3p, hsa-miR-205-5p, hsa-miR-6771-5p, hsa-miR-20a-5p, hsa-miR-548t-3p, hsa-miR-363-5p, hsa-miR-937-5p, hsa-miR-6720-3p, hsa-miR-1248, hsa-miR-5092, hsa-miR-5571-5p, hsa-miR-548o-3p, hsa-miR-4691-3p,
hsa-miR-550b-2-5p, hsa-miR-208a-3p, hsa-miR-6776-3p, hsa-miR-4695-3p, hsa-miR-1302, hsa-miR-6810-5p, hsa-miR-6744-3p, hsa-miR-212-3p, hsa-miR-6510-3p, hsa-miR-4747-5p, hsa-miR-99a-5p, hsa-miR-200c-3p, hsa-miR-6868-5p, hsa-miR-6830-3p, hsa-miR-6843-3p, hsa-miR-1267, hsa-miR-4320, hsa-miR-3181, hsa-miR-155-5p, hsa-miR-1276, hsa-miR-4748, hsa-miR-1284, hsa-miR-432-5p, hsa-miR-192-3p, hsa-miR-524-5p,
hsa-miR-5699-3p, hsa-miR-6775-3p, hsa-miR-3150b-5p, hsa-miR-3908, hsa-miR-125b-1-3p, hsa-miR-6785-5p, hsa-miR-4684-3p, hsa-miR-6764-5p, hsa-miR-548at-5p, hsa-miR-548w, hsa-miR-4319, hsa-miR-4433a-3p, hsa-miR-891a-3p, hsa-miR-370-3p, hsa-miR-8078, hsa-miR-1281, hsa-miR-520h, hsa-miR-153-5p, hsa-miR-3688-3p, hsa-miR-376b-3p, hsa-miR-887-5p, hsa-miR-424-5p, hsa-miR-4781-5p, hsa-miR-330-3p, hsa-miR-4632-3p,
hsa-miR-452-5p, hsa-miR-15b-5p, hsa-miR-4529-5p, hsa-miR-586, hsa-miR-3913-5p, hsa-miR-711, hsa-miR-6772-5p, hsa-miR-342-3p, hsa-miR-6731-3p, hsa-miR-3917, hsa-miR-4639-5p, hsa-miR-676-5p, hsa-miR-567, hsa-miR-6781-5p, hsa-miR-4634, hsa-miR-6075, hsa-miR-3973, hsa-miR-3129-3p, hsa-miR-548av-3p, hsa-miR-4281, hsa-miR-500a-3p, hsa-miR-6800-5p, hsa-miR-548i, hsa-miR-100-5p, hsa-miR-7110-5p,
hsa-miR-4657, hsa-miR-4777-5p, hsa-miR-6724-5p, hsa-miR-943, hsa-miR-382-5p, hsa-miR-6848-5p, hsa-miR-6884-3p, hsa-miR-494-3p, hsa-miR-338-3p, hsa-miR-129-2-3p, hsa-miR-3615, hsa-miR-106a-3p, hsa-miR-3679-5p, hsa-miR-6859-3p, hsa-miR-4733-3p, hsa-miR-4726-3p, hsa-miR-592, hsa-miR-513b-5p, hsa-miR-3151-5p, hsa-miR-338-5p, hsa-miR-5192, hsa-miR-510-3p, hsa-miR-4767, hsa-miR-4745-5p, hsa-miR-1185-1-3p,
hsa-miR-29c-3p, hsa-miR-125b-5p, hsa-miR-548ah-5p, hsa-miR-23a-5p, hsa-miR-1224-3p, hsa-miR-197-5p, hsa-miR-4715-3p, hsa-miR-6782-5p, hsa-miR-6883-5p, hsa-miR-329-5p, hsa-miR-483-3p, hsa-miR-128-2-5p, hsa-miR-4276, hsa-miR-579-3p, hsa-miR-193b-5p, hsa-miR-217-5p, hsa-miR-4316, hsa-miR-6807-5p, hsa-miR-449b-3p, hsa-miR-718, hsa-miR-3161, hsa-miR-328-5p, hsa-miR-4511, hsa-miR-4330, hsa-miR-6823-5p,
hsa-miR-572, hsa-miR-5585-5p, hsa-miR-519a-5p, hsa-miR-4670-3p, hsa-miR-422a, hsa-miR-571, hsa-miR-4709-5p, hsa-miR-6845-3p, hsa-miR-8086, hsa-miR-129-1-3p, hsa-miR-3156-3p, hsa-miR-1208, hsa-miR-4790-5p, hsa-miR-6851-5p, hsa-miR-6783-5p, hsa-miR-4707-3p, hsa-miR-5002-5p, hsa-miR-7111-3p, hsa-miR-3130-5p, hsa-let-7c-5p, hsa-miR-32-3p, hsa-miR-8061, hsa-miR-6070, hsa-miR-4669, hsa-miR-3663-3p,
hsa-miR-4690-5p, hsa-miR-6076, hsa-miR-182-3p, hsa-miR-4725-3p, hsa-miR-3689a-3p, hsa-miR-708-3p, hsa-miR-1343-5p, hsa-miR-505-3p, hsa-miR-30e-3p, hsa-miR-8055, hsa-miR-367-5p, hsa-miR-518e-5p, hsa-miR-549a-3p, hsa-miR-1238-3p, hsa-miR-626, hsa-miR-3193, hsa-miR-4762-3p, hsa-miR-8076, hsa-miR-143-5p, hsa-miR-24-1-5p, hsa-miR-1301-5p, hsa-miR-548bb-3p, hsa-miR-5089-3p, hsa-miR-449c-5p, hsa-miR-4437,
hsa-miR-329-3p, hsa-miR-3131, hsa-miR-450a-5p, hsa-miR-4768-5p, hsa-miR-8073, hsa-miR-4645-3p, hsa-miR-3183, hsa-miR-6768-3p, hsa-miR-6827-5p, hsa-miR-361-3p, hsa-miR-5581-5p, hsa-miR-942-3p, hsa-miR-4317, hsa-miR-1256, hsa-miR-653-3p, hsa-miR-656-5p, hsa-miR-6804-3p, hsa-miR-4698, hsa-miR-4685-5p, hsa-miR-6759-5p, hsa-miR-1268a, hsa-miR-6715a-3p, hsa-miR-489-3p, hsa-miR-3167, hsa-miR-320d,
hsa-miR-21-5p, hsa-miR-638, hsa-miR-3163, hsa-miR-8069, hsa-miR-337-5p, hsa-miR-5000-3p, hsa-miR-3153, hsa-miR-8083, hsa-miR-6795-5p, hsa-miR-32-5p, hsa-miR-6734-5p, hsa-miR-455-5p, hsa-miR-302a-3p, hsa-miR-491-3p, hsa-miR-6082, hsa-miR-647, hsa-miR-3646, hsa-miR-1261, hsa-miR-1266-5p, hsa-miR-449b-5p, hsa-miR-6881-5p, hsa-miR-200a-3p, hsa-miR-4664-3p, hsa-let-7f-1-3p, hsa-miR-6863,
hsa-miR-4635, hsa-miR-8065, hsa-miR-3120-3p, hsa-miR-5010-5p, hsa-miR-127-5p, hsa-miR-4283, hsa-miR-3142, hsa-miR-6856-3p, hsa-miR-1178-3p, hsa-miR-4679, hsa-miR-6759-3p, hsa-miR-1299, hsa-miR-5584-5p, hsa-miR-2277-3p, hsa-miR-331-3p, hsa-miR-7975, hsa-miR-496, hsa-miR-590-3p, hsa-miR-555, hsa-miR-4668-5p, hsa-miR-8072, hsa-miR-184, hsa-miR-3177-3p, hsa-miR-4794, hsa-miR-4789-3p,
hsa-miR-4422, hsa-miR-421, hsa-miR-3185, hsa-miR-4525, hsa-miR-558, hsa-miR-5089-5p, hsa-miR-548aq-5p, hsa-miR-921, hsa-miR-2115-3p, hsa-let-7c-3p, hsa-miR-23b-5p, hsa-miR-2277-5p, hsa-miR-3152-5p, hsa-miR-411-5p, hsa-miR-4764-3p, hsa-miR-1291, hsa-miR-450a-1-3p, hsa-miR-744-3p, hsa-miR-4641, hsa-miR-15a-3p, hsa-miR-548d-3p, hsa-miR-6128, hsa-miR-4762-5p, hsa-miR-6501-5p, hsa-miR-486-3p,
hsa-miR-5187-3p, hsa-miR-487a-3p, hsa-miR-1266-3p, hsa-miR-196b-5p, hsa-miR-6769b-3p, hsa-miR-29b-3p, hsa-miR-6748-3p, hsa-miR-4653-3p, hsa-miR-324-3p, hsa-miR-30c-2-3p, hsa-miR-1277-3p, hsa-miR-4744, hsa-miR-2278, hsa-miR-4771, hsa-miR-627-3p, hsa-miR-4763-3p, hsa-miR-4660, hsa-miR-376a-2-5p, hsa-miR-3665, hsa-miR-206, hsa-miR-3064-5p, hsa-miR-6876-5p, hsa-miR-4673, hsa-miR-4306, hsa-miR-18a-3p,
hsa-miR-5194, hsa-miR-6132, hsa-miR-759, hsa-miR-6738-3p, hsa-miR-6765-5p, hsa-miR-409-3p, hsa-miR-3650, hsa-miR-1247-3p, hsa-miR-4783-5p, hsa-miR-7160-3p, hsa-miR-143-3p, hsa-miR-7161-5p, hsa-miR-6133, hsa-miR-5008-5p, hsa-miR-3136-3p, hsa-miR-3166, hsa-miR-6744-5p, hsa-miR-576-3p, hsa-miR-6761-3p, hsa-miR-451a, hsa-miR-3135a, hsa-miR-4656, hsa-miR-1910-5p, hsa-miR-6749-5p, hsa-miR-1246,
hsa-miR-548ae-5p, hsa-miR-6890-5p, hsa-miR-4322, hsa-miR-1972, hsa-miR-4700-3p, hsa-miR-4465, hsa-miR-193b-3p, hsa-miR-3148, hsa-miR-5695, hsa-miR-3129-5p, hsa-miR-148a-5p, hsa-miR-6798-3p, hsa-miR-6791-5p, hsa-miR-629-3p, hsa-miR-1252-5p, hsa-miR-15b-3p, hsa-miR-5579-5p, hsa-miR-7853-5p, hsa-miR-6742-3p, hsa-miR-6134, hsa-miR-4307, hsa-miR-10a-5p, hsa-miR-4489, hsa-miR-5680, hsa-miR-125a-3p,
hsa-miR-562, hsa-miR-376a-5p, hsa-miR-502-3p, hsa-miR-4467, hsa-miR-138-1-3p, hsa-miR-3189-3p, hsa-miR-4430, hsa-miR-6500-3p, hsa-miR-6734-3p, hsa-miR-375-3p, hsa-miR-6817-5p, hsa-miR-9500, hsa-miR-664b-5p, hsa-miR-7856-5p, hsa-miR-6858-3p, hsa-miR-21-3p, hsa-miR-337-3p, hsa-miR-6748-5p, hsa-miR-6760-5p, hsa-miR-548v, hsa-miR-6888-5p, hsa-miR-4293, hsa-miR-4665-5p, hsa-miR-3529-5p, hsa-miR-1184,
hsa-miR-6832-5p, hsa-miR-3934-5p, hsa-miR-4724-5p, hsa-miR-122-5p, hsa-miR-875-5p, hsa-miR-3680-3p, hsa-miR-6754-3p, hsa-miR-3621, hsa-miR-4777-3p, hsa-let-7a-5p, hsa-miR-4999-3p, hsa-miR-2681-3p, hsa-let-7b-5p, hsa-miR-6887-5p, hsa-miR-491-5p, hsa-miR-6825-3p, hsa-miR-6857-5p, hsa-miR-371a-5p, hsa-miR-4633-3p, hsa-miR-548m, hsa-miR-3174, hsa-miR-19a-5p, hsa-miR-520g-3p, hsa-miR-525-3p, hsa-miR-4327,
hsa-miR-380-3p, hsa-miR-3659, hsa-miR-4518, hsa-miR-4780, hsa-miR-10b-3p, hsa-miR-5787, hsa-miR-6828-5p, hsa-miR-7154-5p, hsa-miR-514b-5p, hsa-miR-6872-5p, hsa-let-7a-2-3p, hsa-miR-4312, hsa-miR-6726-5p, hsa-miR-548am-3p, hsa-miR-122-3p, hsa-miR-3649, hsa-miR-4271, hsa-miR-24-2-5p, hsa-miR-503-3p, hsa-miR-215-5p, hsa-miR-597-5p, hsa-miR-410-3p, hsa-miR-4732-5p, hsa-miR-133a-5p, hsa-miR-377-5p,
hsa-miR-6782-3p, hsa-miR-6809-3p, hsa-miR-199a-5p, hsa-miR-4429, hsa-miR-371b-5p, hsa-miR-6510-5p, hsa-miR-1973, hsa-miR-6500-5p, hsa-miR-4693-3p, hsa-miR-484, hsa-miR-4799-3p, hsa-miR-7106-3p, hsa-miR-548ab, hsa-miR-133b, hsa-miR-548a-5p, hsa-miR-16-1-3p, hsa-miR-520f-5p, hsa-miR-3680-5p, hsa-miR-5703, hsa-miR-5196-5p, hsa-miR-30b-3p, hsa-miR-224-5p, hsa-miR-525-5p, hsa-miR-151a-5p, hsa-miR-3976,
hsa-miR-1825, hsa-miR-4659b-3p, hsa-miR-3606-5p, hsa-miR-889-3p, hsa-miR-4418, hsa-miR-3915, hsa-miR-1269b, hsa-miR-7154-3p, hsa-miR-3942-5p, hsa-miR-3121-3p, hsa-miR-548au-5p, hsa-miR-1468-3p, hsa-miR-6885-5p, hsa-miR-5186, hsa-miR-4718, hsa-miR-135a-5p, hsa-miR-6767-3p, hsa-miR-4713-3p, hsa-miR-548b-3p, hsa-miR-1197, hsa-miR-186-5p, hsa-miR-1228-3p, hsa-let-7a-3p, hsa-miR-1231, hsa-miR-5047,
hsa-miR-639, hsa-miR-4440, hsa-miR-4779, hsa-miR-3141, hsa-miR-6739-3p, hsa-miR-6727-3p, hsa-miR-3619-3p, hsa-miR-4703-5p, hsa-miR-5684, hsa-miR-610, hsa-miR-548aw, hsa-miR-450a-2-3p, hsa-miR-4666a-3p, hsa-miR-18b-3p, hsa-miR-6738-5p, hsa-miR-6728-5p, hsa-miR-548ac, hsa-miR-378a-3p, hsa-miR-6745, hsa-miR-219a-1-3p, hsa-miR-511-5p, hsa-miR-6501-3p, hsa-miR-4292, hsa-miR-4446-3p, hsa-miR-4719,
hsa-miR-6871-3p, hsa-miR-6807-3p, hsa-miR-8074, hsa-miR-631, hsa-miR-6793-3p, hsa-miR-126-3p, hsa-miR-5088-3p, hsa-miR-6831-5p, hsa-miR-6801-5p, hsa-miR-642a-5p, hsa-miR-3943, hsa-miR-518d-3p, hsa-miR-29a-5p, hsa-miR-6766-3p, hsa-miR-3152-3p, hsa-miR-140-3p, hsa-miR-203b-5p, hsa-miR-633, hsa-miR-2467-3p, hsa-miR-7112-3p, hsa-miR-1538, hsa-miR-1181, hsa-miR-219b-5p, hsa-miR-5706, hsa-miR-3191-5p,
hsa-miR-1263, hsa-miR-6871-5p, hsa-miR-30d-5p, hsa-miR-340-5p, hsa-miR-6832-3p, hsa-miR-6847-5p, hsa-miR-1249-3p, hsa-miR-3158-3p, hsa-miR-671-3p, hsa-miR-548c-3p, hsa-miR-671-5p, hsa-miR-499b-3p, hsa-miR-101-3p, hsa-miR-3655, hsa-miR-146a-5p, hsa-miR-3668, hsa-miR-1182, hsa-miR-7850-5p, hsa-miR-128-1-5p, hsa-miR-4313, hsa-miR-6770-3p, hsa-miR-4473, hsa-miR-1914-5p, hsa-miR-4645-5p, hsa-miR-7153-3p,
hsa-miR-646, hsa-miR-512-5p, hsa-miR-4435, hsa-miR-3922-5p, hsa-miR-6825-5p, hsa-miR-4299, hsa-miR-548q, hsa-miR-4259, hsa-miR-1915-5p, hsa-miR-483-5p, hsa-miR-550b-3p, hsa-miR-4507, hsa-miR-4321, hsa-miR-96-5p, hsa-miR-4528, hsa-miR-4495, hsa-miR-139-5p, hsa-miR-3160-5p, hsa-miR-423-3p, hsa-miR-1323, hsa-miR-28-5p, hsa-miR-3190-5p, hsa-miR-6846-3p, hsa-miR-4447, hsa-miR-502-5p,
hsa-miR-548ax, hsa-miR-597-3p, hsa-miR-3118, hsa-miR-4640-3p, hsa-miR-4681, hsa-miR-4464, hsa-miR-6742-5p, hsa-miR-4314, hsa-miR-6881-3p, hsa-miR-144-5p, hsa-miR-643, hsa-miR-5692b, hsa-miR-3940-5p, hsa-miR-548aq-3p, hsa-miR-3147, hsa-miR-6875-3p, hsa-miR-575, hsa-miR-873-5p, hsa-miR-6771-3p, hsa-miR-606, hsa-miR-6737-3p, hsa-miR-6780a-5p, hsa-miR-4676-3p, hsa-miR-1270, hsa-miR-541-5p,
hsa-miR-4694-5p, hsa-miR-302e, hsa-miR-628-5p, hsa-miR-4279, hsa-miR-944, hsa-miR-7151-5p, hsa-miR-8485, hsa-miR-7704, hsa-miR-6893-5p, hsa-miR-581, hsa-miR-29b-2-5p, hsa-miR-4456, hsa-miR-4749-3p, hsa-miR-144-3p, hsa-miR-107, hsa-miR-4453, hsa-miR-6503-5p, hsa-miR-7162-5p, hsa-miR-2681-5p, hsa-miR-6779-3p, hsa-miR-6733-5p, hsa-miR-758-3p, hsa-miR-15a-5p, hsa-miR-223-5p, hsa-miR-6768-5p,
hsa-miR-6503-3p, hsa-miR-936, hsa-miR-1207-5p, hsa-miR-6878-3p, hsa-miR-6880-5p, hsa-miR-585-5p, hsa-miR-518f-3p, hsa-miR-181c-5p, hsa-miR-199a-3p, hsa-miR-4433b-5p, hsa-miR-654-5p, hsa-miR-1305, hsa-miR-4774-3p, hsa-miR-331-5p, hsa-miR-539-3p, hsa-miR-940, hsa-miR-6808-3p, hsa-miR-8077, hsa-miR-25-5p, hsa-miR-8085, hsa-let-7f-2-3p, hsa-miR-513a-5p, hsa-miR-1277-5p, hsa-miR-431-3p, hsa-miR-1264,
hsa-miR-26a-1-3p, hsa-miR-4752, hsa-miR-6870-3p, hsa-miR-6849-5p, hsa-miR-574-5p, hsa-miR-3667-5p, hsa-miR-548j-3p, hsa-miR-1288-3p, hsa-miR-4445-5p, hsa-miR-4646-3p, hsa-miR-6813-3p, hsa-miR-6800-3p, hsa-miR-5688, hsa-miR-4643, hsa-miR-649, hsa-miR-301b-5p, hsa-miR-19a-3p, hsa-miR-3189-5p, hsa-miR-4275, hsa-miR-4509, hsa-miR-4776-3p, hsa-miR-1229-5p, hsa-miR-4724-3p, hsa-miR-3974, hsa-miR-6741-3p,
hsa-miR-6792-5p, hsa-miR-548ao-5p, hsa-miR-7843-3p, hsa-miR-5011-5p, hsa-miR-383-3p, hsa-miR-6731-5p, hsa-miR-3134, hsa-miR-7159-3p, hsa-miR-4441, hsa-miR-4786-3p, hsa-miR-651-3p, hsa-miR-3925-3p, hsa-miR-629-5p, hsa-miR-6755-5p, hsa-miR-6866-3p, hsa-miR-6747-3p, hsa-miR-708-5p, hsa-miR-766-5p, hsa-miR-378g, hsa-miR-6866-5p, hsa-miR-8081, hsa-miR-30c-1-3p, hsa-miR-4672, hsa-miR-4446-5p, hsa-miR-548f-3p,
hsa-miR-6722-5p, hsa-miR-92b-3p, hsa-miR-3689b-5p, hsa-miR-1471, hsa-miR-486-5p, hsa-miR-4798-3p, hsa-miR-551b-5p, hsa-miR-26a-5p, hsa-miR-4520-2-3p, hsa-miR-1913, hsa-miR-5581-3p, hsa-miR-133a-3p, hsa-miR-455-3p, hsa-miR-3689e, hsa-miR-497-3p, hsa-miR-519c-3p, hsa-miR-545-5p, hsa-miR-452-3p, hsa-miR-1202, hsa-miR-378f, hsa-miR-5195-3p, hsa-miR-6757-3p, hsa-miR-6762-3p, hsa-miR-584-5p, hsa-miR-499a-5p,
hsa-miR-1234-3p, hsa-miR-219a-2-3p, hsa-miR-6780b-5p, hsa-miR-485-3p, hsa-miR-8064, hsa-miR-4272, hsa-miR-6715b-5p, hsa-miR-4687-5p, hsa-miR-7109-5p, hsa-miR-4536-3p, hsa-miR-770-5p, hsa-miR-365b-5p, hsa-miR-3620-3p, hsa-miR-4774-5p, hsa-miR-4759, hsa-miR-520e-3p, hsa-miR-4696, hsa-miR-1260b, hsa-miR-6839-3p, hsa-miR-3162-3p, hsa-miR-1258, hsa-miR-885-5p, hsa-miR-3194-5p, hsa-miR-6717-5p, hsa-miR-6755-3p,
hsa-miR-6514-5p, hsa-miR-3150a-5p, hsa-miR-4705, hsa-miR-4733-5p, hsa-miR-6726-3p, hsa-miR-2355-3p, hsa-miR-382-3p, hsa-miR-31-3p, hsa-miR-4263, hsa-miR-3942-3p, hsa-miR-4268, hsa-miR-548ai, hsa-miR-3689c, hsa-miR-3170, hsa-miR-6777-3p, hsa-miR-7150, hsa-miR-425-5p, hsa-miR-30e-5p, hsa-miR-100-3p, hsa-miR-4289, hsa-miR-7155-3p, hsa-miR-8082, hsa-miR-641, hsa-miR-194-5p, hsa-miR-410-5p,
hsa-miR-7974, hsa-miR-126-5p, hsa-miR-1295a, hsa-miR-6821-5p, hsa-miR-4254, hsa-miR-4658, hsa-miR-4512, hsa-miR-4536-5p, hsa-miR-4432, hsa-miR-6763-3p, hsa-miR-3616-5p, hsa-miR-7973, hsa-miR-4693-5p, hsa-miR-301b-3p, hsa-miR-4661-3p, hsa-miR-512-3p, hsa-miR-1224-5p, hsa-miR-3977, hsa-miR-196a-5p, hsa-miR-6787-3p, hsa-miR-1322, hsa-miR-5696, hsa-miR-409-5p, hsa-miR-369-5p, hsa-miR-548h-5p,
hsa-miR-3939, hsa-miR-302a-5p, hsa-miR-4637, hsa-miR-548f-5p, hsa-miR-339-5p, hsa-miR-6858-5p, hsa-miR-188-5p, hsa-miR-4520-5p, hsa-miR-378a-5p, hsa-miR-675-3p, hsa-miR-4323, hsa-miR-4729, hsa-miR-4802-3p, hsa-miR-6835-5p, hsa-miR-548ay-3p, hsa-miR-326, hsa-miR-6514-3p, hsa-miR-6862-5p, hsa-miR-3614-5p, hsa-miR-6741-5p, hsa-miR-8071, hsa-miR-142-3p, hsa-miR-6867-5p, hsa-miR-6829-3p, hsa-miR-8079,
hsa-miR-517b-3p, hsa-miR-181b-2-3p, hsa-miR-5572, hsa-miR-4757-5p, hsa-miR-6797-3p, hsa-miR-4274, hsa-miR-5088-5p, hsa-miR-527, hsa-miR-890, hsa-miR-601, hsa-miR-208a-5p, hsa-miR-4498, hsa-miR-2909, hsa-miR-302c-3p, hsa-miR-4769-3p, hsa-miR-1537-5p, hsa-miR-548ah-3p, hsa-miR-616-5p, hsa-miR-4715-5p, hsa-miR-4680-3p, hsa-miR-664a-5p, hsa-miR-196a-3p, hsa-miR-6854-3p, hsa-miR-556-5p, hsa-miR-548av-5p,
hsa-miR-367-3p, hsa-miR-323a-5p, hsa-miR-4668-3p, hsa-miR-1303, hsa-miR-3529-3p, hsa-miR-7846-3p, hsa-miR-542-5p, hsa-miR-1298-5p, hsa-miR-6811-5p, hsa-miR-4704-5p, hsa-miR-6089, hsa-miR-1253, hsa-miR-374c-3p, hsa-miR-3074-3p, hsa-miR-4256, hsa-miR-4695-5p, hsa-miR-6499-5p, hsa-miR-4778-3p, hsa-miR-4727-3p, hsa-miR-6874-3p, hsa-miR-634, hsa-miR-5590-5p, hsa-miR-323b-3p, hsa-miR-7157-3p, hsa-miR-153-3p,
hsa-miR-345-5p, hsa-miR-92a-1-5p, hsa-miR-542-3p, hsa-miR-4675, hsa-miR-557, hsa-miR-103a-2-5p, hsa-miR-4286, hsa-miR-6812-5p, hsa-miR-6760-3p, hsa-miR-4746-3p, hsa-miR-4697-3p, hsa-miR-2117, hsa-miR-10b-5p, hsa-miR-429, hsa-miR-1251-5p, hsa-miR-130b-5p, hsa-miR-4745-3p, hsa-miR-6512-3p, hsa-miR-4712-3p, hsa-miR-3133, hsa-miR-1180-5p, hsa-miR-373-5p, hsa-miR-4667-3p, hsa-miR-548ap-3p, hsa-miR-873-3p,
hsa-miR-541-3p, hsa-miR-548b-5p, hsa-miR-4491, hsa-miR-4264, hsa-miR-6130, hsa-miR-101-5p, hsa-miR-5087, hsa-miR-6509-5p, hsa-miR-488-3p, hsa-miR-106b-3p, hsa-miR-6875-5p, hsa-miR-4305, hsa-miR-3617-5p, hsa-miR-3139, hsa-miR-302b-3p, hsa-miR-4741, hsa-miR-3689f, hsa-miR-3146, hsa-miR-8062, hsa-miR-6799-3p, hsa-miR-187-5p, hsa-miR-19b-1-5p, hsa-miR-6769b-5p, hsa-miR-6814-3p, hsa-miR-524-3p,
hsa-miR-6878-5p, hsa-miR-6729-3p, hsa-miR-8063, hsa-miR-5681a, hsa-miR-3918, hsa-miR-6740-3p, hsa-miR-3940-3p, hsa-miR-1257, hsa-miR-5189-3p, hsa-miR-1249-5p, hsa-miR-6799-5p, hsa-miR-4481, hsa-miR-448, hsa-miR-657, hsa-miR-345-3p, hsa-miR-670-5p, hsa-miR-521, hsa-miR-523-5p, hsa-miR-543, hsa-miR-4760-3p, hsa-miR-200b-5p, hsa-miR-3661, hsa-miR-2113, hsa-miR-4477a, hsa-miR-216a-5p,
hsa-miR-148a-3p, hsa-miR-23a-3p, hsa-miR-384, hsa-miR-2861, hsa-miR-4799-5p, hsa-miR-7107-5p, hsa-miR-449a, hsa-miR-3165, hsa-miR-4761-3p, hsa-miR-604, hsa-miR-3923, hsa-miR-5701, hsa-miR-1285-5p, hsa-miR-6749-3p, hsa-miR-4493, hsa-miR-3622a-3p, hsa-miR-548at-3p, hsa-miR-328-3p, hsa-miR-6078, hsa-miR-4742-3p, hsa-miR-4670-5p, hsa-miR-6836-5p, hsa-miR-4533, hsa-miR-7153-5p, hsa-miR-5588-5p,
hsa-miR-8075, hsa-miR-6846-5p, hsa-miR-7113-3p, hsa-miR-556-3p, hsa-miR-875-3p, hsa-miR-769-3p, hsa-miR-6793-5p, hsa-miR-4787-3p, hsa-miR-4714-5p, hsa-miR-6126, hsa-miR-1912-3p, hsa-miR-330-5p, hsa-miR-635, hsa-miR-6855-3p, hsa-miR-6788-5p, hsa-miR-6777-5p, hsa-miR-660-5p, hsa-miR-548l, hsa-miR-6886-5p, hsa-miR-548y, hsa-miR-6720-5p, hsa-miR-3681-3p, hsa-miR-30d-3p, hsa-miR-2053, hsa-miR-7977,
hsa-miR-325, hsa-miR-7849-3p, hsa-miR-4678, hsa-miR-204-5p, hsa-miR-6739-5p, hsa-miR-488-5p, hsa-miR-335-5p, hsa-miR-942-5p, hsa-miR-603, hsa-miR-760, hsa-miR-93-3p, hsa-miR-3622b-3p, hsa-miR-6786-3p, hsa-miR-4721, hsa-miR-3200-5p, hsa-miR-6850-5p, hsa-miR-941, hsa-miR-378i, hsa-miR-636, hsa-miR-5589-3p, hsa-miR-6084, hsa-miR-876-3p, hsa-miR-1252-3p, hsa-miR-6721-5p, hsa-miR-377-3p,
hsa-miR-1205, hsa-miR-1909-5p, hsa-miR-7158-5p, hsa-miR-1227-3p, hsa-miR-4740-5p, hsa-miR-5589-5p, hsa-miR-6865-3p, hsa-miR-6762-5p, hsa-miR-584-3p, hsa-miR-6509-3p, hsa-miR-659-5p, hsa-miR-4513, hsa-miR-1233-3p, hsa-miR-424-3p, hsa-miR-302b-5p, hsa-miR-6867-3p, hsa-miR-4269, hsa-miR-6129, hsa-miR-3144-3p, hsa-miR-320c, hsa-miR-7151-3p, hsa-miR-513c-3p, hsa-miR-4710, hsa-miR-129-5p, hsa-miR-6886-3p,
hsa-miR-6735-5p, hsa-miR-181c-3p, hsa-miR-1243, hsa-miR-211-5p, hsa-miR-4636, hsa-miR-3182, hsa-miR-363-3p, hsa-miR-4265, hsa-miR-4727-5p, hsa-miR-5000-5p, hsa-miR-518c-5p, hsa-miR-8067, hsa-miR-4750-3p, hsa-miR-4753-5p, hsa-miR-4503, hsa-miR-146b-5p, hsa-miR-3122, hsa-miR-6816-3p, hsa-miR-3180-5p, hsa-miR-4735-3p, hsa-miR-1204, hsa-miR-449c-3p, hsa-miR-6892-3p, hsa-miR-342-5p, hsa-miR-4284

microRNA set: chromatin (GO:0000785)
